Disease: dystonia 33
Species: Saccharomyces cerevisiae S288C
Database: Alliance of Genome Resources disease annotations
Description: A dystonia characterized by a neurologic disorder with onset of focal or generalized dystonia in the first decades of life (from early childhood to adolescence) that has material basis in heterozygous mutation in the EIF2AK2 gene on chromosome 2p22.
Identifier: DOID:0060940
Synonyms: DYT33
Parent terms: is a autosomal dominant disease; is a autosomal recessive disease; is a dystonia
Evidence codes: IEA electronic annotation

Associated genes (1):
- IKS1 (protein kinase IKS1): implicated via orthology, IEA based on EIF2AK2 (Hsa)
